microcephaly, facial dysmorphism, renal agenesis, and ambiguous genitalia syndrome
Homo sapiens, GenCC gene-disease validity submissions

Identifier: MONDO:0020647

Genes (1):
- CTU2 (cytosolic thiouridylase subunit 2): limited (autosomal recessive, Ambry Genetics); strong (autosomal recessive, Labcorp Genetics (formerly Invitae)) PMID:4419518 PMID:25081361; strong (autosomal recessive, G2P) PMID:31301155
